Disease: progressive external ophthalmoplegia with mitochondrial DNA deletions, autosomal recessive 2
Species: Homo sapiens
Database: GenCC gene-disease validity submissions
Identifier: MONDO:0014656

Genes (1):
- RNASEH1 (ribonuclease H1): strong (autosomal recessive, Labcorp Genetics (formerly Invitae)) PMID:12667461 PMID:26094573; strong (autosomal recessive, PanelApp Australia) PMID:26094573 PMID:31258551
